Transcription factor: RREB1 (ras responsive element binding protein 1)
Species: Homo sapiens
Database: ChEA3, Enrichr query co-occurrence library
Content: the 300 genes that most often appear with the factor in gene lists submitted for enrichment analysis

Co-occurring genes (298):
NCOA3, PXDN, NCOR2, ZFHX3, AHNAK, HOOK2, LRIG1, TRAF3, RUNX1, HHAT, CHD7, ZFP36L1, ZMIZ1, ARID1B, FLNB, RERE, NFIA, BHLHE40, LPP, TCF7L2, GSE1, AFF1, JARID2, ARID1A, PDPK1,
AKAP13, FOXP1, ARID5B, CUX1, TNS3, EGR1, EFNA2, ZFP36L2, CTDSP2, NAV2, KMT2C, SMAD3, FOXO3, FOSL2, PLEC, ZMYND8, KLF3, CELSR1, MBNL1, NFIB, FOS, NR3C1, FNDC3B, JUN, PIK3R1,
KLF6, SRCAP, MACF1, CHD6, TEAD1, IRF2BP2, ATXN1, WNK1, ETS1, VEGFA, SH3PXD2A, NFIC, POLR1G, MYH9, MYO10, FOXO1, IGF1R, AURKB, MRTFA, PTP4A3, HIPK2, BCL6, NOTCH2, ABCA1, MED13L,
ETV6, CDKN1A, DDR2, PLPPR3, KLF4, TRIO, ZEB2, PRKCSH, MAP3K1, HIVEP2, TNRC18, DST, FOXK1, ZBTB20, TRPS1, HOOK1, NFAT5, UTRN, MYC, DLEC1, ANKRD11, NEDD4L, LCOR, CD44, TGFBR2,
TNS1, BACH2, STAT3, AGO2, NCOA2, PITRM1, MTSS1, IRS2, BTG2, SMARCA2, PKN1, RARA, RNASE12, TNRC6B, LRRFIP1, RORA, NRIP1, CHD2, RXRA, CPEB4, BCL2L11, CREBBP, SVIL, DNPEP, TCF12,
ZBTB7A, BPTF, TGIF1, NIPBL, KLF13, SP1, IQGAP2, ASAP1, CDK6, SPEN, JMJD1C, FOXN3, KMT2A, FRYL, CHD9, DUSP12, NFATC1, BAZ2A, JUNB, SGK1, FKBP5, BCL9L, PRDM1, DDIT4, GATD3,
EPAS1, MSI2, FAT1, EP300, ITPR2, ANK1, NDRG1, CFLAR, ITM2C, EGFR, TBL1XR1, PTPRJ, NR2F2, TLE3, ST3GAL1, TRIB1, IGF2R, ARHGAP26, PIGU, ERBIN, ABLIM1, ATF7IP, PARD3, DUSP6, MEF2D,
NAV1, ZFP36, NFIX, RBM47, SASH1, FN1, HIVEP1, ETS2, PLXND1, PRKCE, TGFBR3, SMAD7, NOTCH1, LMNA, SOX4, PRKCA, TET3, BTG1, RHOB, DYRK1A, GSN, JAG1, MKI67, KAT6B, ZEB1,
MIDEAS, NFKB1, ATF3, LMO7, ADD3, DNMT3A, ZSWIM6, THBS1, TET2, SPRED2, C1D, MBNL2, TANC1, PTCH1, BBX, SYNE2, KDM6B, PDLIM5, ATP2A2, RBMS1, MTUS1, MYOF, PRRC2B, KIF1B, MEF2A,
SGMS1, KIAA1217, TJP2, SLC6A6, SPTBN1, PRDM2, SERPINB8, MAML3, ITPR1, HIPK3, CASZ1, AUTS2, HIF1A, IQSEC1, ABHD2, IL6ST, SPATA13, BCOR, TXNIP, NF1, PPARGC1B, IRS1, PDE4D, TBC1D1, VCL,
LAMC1, NFE2L2, NR4A1, NSD1, MGAM, NLRP6, ACTN1, TLE4, SORL1, ABR, KLF9, SEMA4B, VPS13D, PICALM, NELL2, MYO18A, APP, FEM1C, AFF4, GTF2I, ANXA2, B4GALT1, BAZ2B, BRIP1, SRRM2,
NFATC2, WASF2, BCL11B, FGFR2, VPS13C, ANK3, VCAN, MAP4K4, ATP2B4, PDE4DIP, CITED2, NRP1, RTN4, MEF2C, PIEZO1, CCND1, KANK1, CREB3L2, ITGA6, PABPC1, MEIS2, MAFB, LPAR1
